# DEAF1 (DEAF1 transcription factor)

Organism: Homo sapiens
Source: ChEA3, ReMap ChIP-seq library
Content: genes near the strongest ChIP-seq peaks of the factor, merged over experiments

Putative targets (1448):
MT-TG, MT-ND3, MT-TR, MT-ND4L, MT-CO3, MT-ND4, MT-ATP6, MT-ATP8, MT-TK, MT-CO2, MT-TD, MT-TS1, MT-CO1, MT-TY, MT-TH, MT-TC, MT-TN, MT-TS2, MT-TA, MT-TW, MT-TL2, MT-ND5, MT-ND2, MT-TM, MT-TQ,
MT-TI, MT-ND1, MT-TL1, MT-RNR2, MT-TV, MT-ND6, MT-TE, MT-CYB, MT-RNR1, MT-TF, MT-TT, MT-TP, HMGN4, LINC01962, HES7, TRIM7, LINC00324, ALOXE3, MIR6883, RNU6-471P, LINC01556, AURKB, OR6S1, PER1, UBE2M,
MZF1-AS1, CHMP2A, BORCS6, LINC01012, MIR6807, RNASE11, HCG11, ABT1, TRIM41, MIR4638, VAMP2, ZNF184, TRIM28, RN7SL525P, MZF1, PIK3R2, NUCB1, RNU6-502P, H4C8, TULP2, CCDC106, POM121L2, UBC, TMEM107, ZBTB45,
ZNF581, ZNF580, TRIM27, ARHGAP17, SNORD118, MBOAT7, TSEN34, ZBTB7B, RNASE4, ANG, MIR5188, RNVU1-6, LENEP, LINC01719, EMILIN1, TMC4, MAMSTR, ARID1A, U2AF2, KHK, ZNF213-AS1, FLAD1, OST4, KCTD2, RASIP1,
MTA2, PRSS16, NUCB1-AS1, RNU6-362P, RN7SL573P, B4GAT1, IFI30, HSPA6, IZUMO1, BRMS1, RGL2, MIR6834, WDR46, ZNF784, PFDN6, RNU6-930P, RPS9, SYT5, LENG1, MIR6873, ATP5PD, TUT1, PFAS, IRF3, BCL2L12,
MIR4258, CTC1, HJV, ROM1, RN7SL471P, EML3, CKS1B, NECTIN2, SHC1, LIN37, FTL, U2AF1L4, MPV17L2, PSENEN, HSPB6, PROSER3, EIF4G3, ZNF213, AGBL5-IT1, GON4L, GPR137, SYT11, TMEM80, IGFLR1, WAC-AS1,
EPS8L2, SHF, WAC, SAE1, MARK2, PTPRH, ZC3H4, RNY3, RNY1, C1QTNF6, ZBTB33, GHET1, SPRED2, B3GALT4, RNU5A-1, APOLD1, TMEM167B, RAC3, MGRN1, GYS1, PRMT1, RUVBL2, LASP1, UBALD1, RIN1,
PARP16, FUT1, FGF21, CENPX, VTRNA1-2, IRF2BP1, LINC00533, LRRC45, RNY4, ARL15, RNU5B-1, PPP1R15A, TPGS1, C19orf81, SCARNA2, DNAAF3, BAX, OR1F1, VTRNA1-3, LINC01623, VTRNA1-1, CDKN1B, WDR74, RNU2-2, ADO,
YBX1, HNRNPR, DHDH, ZNHIT2, SLC29A2, DDA1, B3GAT3, FBXL19, RNU6-927P, LINC01033, FBXL19-AS1, KMT2B, SCAF1, FCGR3A, TMEM150B, ABHD8, DCXR, RNASE12, VPS52, RPS18, RAB3A, SWSAP1, SYT3, GSK3A, EXTL3-AS1,
MRPL49, NFATC2IP, FAU, PLEKHA4, TM7SF2, FAF2, ERF, CIC, HCG14, MIR5088, STX5, DEAF1, RRAS, RABEP2, CNOT3, AGBL5-AS1, KMT5C, SNORD22, TAF13, SNORD30, PDIA4, MADCAM1, RPL23, EDF1, SNORD28,
SNORD27, IFT140, SNORD26, TNNI3, SNORD25, CRAMP1, SNHG1, SLC3A2, ZNF181, CD19, SNORA21, SNORA24B, ZNF518A, APBA3, TAPBP, MRPL54, CLTB, BAD, PRKCG, SNORA21B, SSTR3, ZNF17, HNRNPA1, RN7SL850P, CBX5,
FOXA3, PRRC2A, HCG15, SYMPK, MYPOP, CACNG7, LMTK3, ZNF227, MRPL34, PLPPR2, PYGO2, SNORA38, PPM1N, PPIH, MIR3162, ZNF221, ZNF436-AS1, SLC27A4, PPP1R12C, MRPL58, ACADVL, ZNF436, SPATC1L, TCF12, THAP4,
PTRHD1, CENPO, KHDRBS1, ERCC6L2, ERCC6L2-AS1, WEE1, UBFD1, ENSA, ZNF155, ZRANB3, NEAT1, CAND1, MAF1, ZHX3, ATG4B, SLC25A35, FAM168A, GUCD1, SNRPD3, MNT, NRL, MED12, ING3, SDCCAG8, DPP9,
ITSN1, ACTR1A, TARBP2, RFK, PPP6R3, CNOT1, R3HDM1, HDGFL2, SS18, SERPINB1, LINC02453, ANKRD9, ZC3H12C, PLXDC1, CEP170, SPTAN1, ZNF687, EARS2, GSTA4, SRRM2-AS1, SRRM2, SP4, TPT1-AS1, STIL, GSK3B,
CCT7, RAP2B, TPT1, HBP1, GPBP1L1, TMEM69, CITED2, CAMTA1, LNPEP, SPATS2, TRIM45, USP3, PRPF40A, BMPR1A, DGKE, PRADC1, CREB1, TP53RK, DCAF11, POLR3E, ARL6IP6, FHIT, ZMIZ1-AS1, PLEKHA8, MIR17HG,
DAZAP2, RNU5E-1, STK35, MICALL2, ZMIZ1, FKBP14, CAMTA1-DT, RNU5E-4P, ERCC1, ANXA4, JADE1, MAP3K12, DFFA, DLG4, LINC00449, LINC01232, MAMDC4, SERTAD3, TRAF2, TP73, H2BC10, SUFU, PEX14, CDK5, AKAP8L,
MIR7975, TM9SF2, WRAP73, SLC4A2, CILK1, CTF1, RPS19BP1, CRYZL1, MIR6751, C19orf84, MIR4517, RNU5D-1, RNU6-650P, HNRNPUL1, ZNRD2-DT, ZNRD2, FAM89B, FCGR2A, TRIM8, LCMT1-AS1, MIR17, ARID5A, LCMT1, MIR18A, CRTC2,
MIR3143, TOR1AIP1, KDELR3, TNNT1, TOR1AIP2, DGAT1, MIR19A, RNU1-108P, MIR20A, ZNF548, ZBTB22, SIN3A, MIR19B1, OR2V2, PHPT1, MIR92A1, FAM234A, LUC7L, WDR97, MIR324, PLCB3, H2AC12, TMEM86B, SNORA31, BRSK1,
TMEM205, RTN2, RNU5F-1, SHARPIN, EPOR, RAB3D, GATA2-AS1, TMEM109, EHBP1L1, H2BC12, PRPF19, FIS1, RNU6-271P, MIR6875, ESYT1, ZC3H10, SRRT, TRIP6, MIR4479, BCL7C, MIR6737, C1QBP, TMEM115, NPRL2, ARHGAP33,
H2BC13, ZBTB32, MIR6832, CCDC117, CHRNB1, LIM2, KCNJ4, ADM5, EEF1G, ANO8, CYB561D2, H2AC13, GTPBP3, RPL41, RNU1-2, RNU6-317P, SCRN2, LRRC46, MRPL10, H3C8, MIR6804, HSPBP1, KDM2B, MYL6B, ZDHHC5,
RNU7-26P, AIF1, C17orf67, RNU4-1, RNU4-2, MAZ, PRRT2, PAGR1, ZMAT2, ANKRD39, SIRT4, ELAPOR1, ZNF821, ANKRD23, FOSL1, DRAP1, CFAP276, C11orf68, ZNF224, MIR762, SLC13A3, LUC7L3, ANKRD40, CCDC159, MPZL1,
SNORD96A, ASIC3, KIF2C, USHBP1, ILF2, SNAPIN, DDX39A, NPFF, DOT1L, POLR2I, KCNK4, HEXIM1, HEXIM2, AP3D1, CREB3L4, IL2RG, EIF2B4, GTF3C2, SNX17, SCRT1, ANKLE1, SCAMP3, SLC39A1, RANGRF, TBCB,
PKN1, ISOC2, ZNF628, SEMA4C, TXLNG, ZNF45, RNU6-23P, H3C10, HMG20B, FCSK, GATA2, GRIN2D, HES6, INPP5B, ABCB8, ST3GAL2, DUS3L, MIR4314, FGF11, ATP5MF-PTCD1, NFE2, PTCD1, ATP5MF, COPZ1, TEPSIN,
CEP131, NDUFAF8, RNU6-1110P, TRUB2, RNU1-52P, VASP, TFPT, COQ4, GPS1, PRPF31, DENND4B, RNASEH1, RNASEH1-DT, RPS7, IL2RB, TLE3, RNU6-244P, ZMYND10, DVL2, GPSM3, PBX2, AGER, RNF5, MIR6833, BCAT2,
SYVN1, ALOX12B, CD248, CYSRT1, RNF224, SLC34A3, ENTREP3, RNU7-171P, FIRRE, TUBB4B, GBA1, ZNF230, AGPAT1, MYL6, CATSPERH, NUP88, SNORD95, VPS51, MFSD12, CPT1C, ECH1, KDELR1, TMEM102, H2BC17, RNVU1-34,
MVP, AJM1, RNVU1-21, JTB, ZNF225, ATG9B, MDM4, RBM42, ETV2, PNPLA6, OR2B2, CYC1, COX6B1, H2AC17, STAT3, CLDN15, H3C12, RPAIN, NANOS2, ZNF749, PPP1R3E, BCL2L2-PABPN1, PABPN1, LINC01775, LMNB2,
RFNG, PPP1R14B, GADD45B, RAX2, EPN1, RNU6-902P, HNRNPL, OVOL3, MIR4530, ZFP36, KDM6B, TMEM88, CYB5D1, MED29, AGBL5, PAF1, ZSWIM4, C19orf53, FBXL15, CCDC85B, ZNF554, RNF208, ZNF555, PLEKHG2, ERVK3-1,
ZSCAN22, GARNL3, FUT2, CCDC163, MMACHC, PA2G4, PSD, ZNF789, RNU7-56P, PHF23, ATF4, FASTK, FBXO9, FIBP, ZBTB40, TMPO, STT3A-AS1, RNU6-1156P, STT3A, RNU6-1306P, CNN2, ABCA7, EI24, SDF2L1, MIR301B,
MIR130B, PPIL2, PRDX1, HOMEZ, RNU6-2, CXorf65, PIK3C2B, MIR6848, SLC27A5, PCDH1, SPMAP1, SLC35G6, RPS19, MIR6797, CD79A, ARHGEF1, IER5L, TMEM259, HARS1, GALE, KAT7, MIR4645, FAM117A, BTN1A1, TMPO-AS1,
YPEL4, FOXK2, NRBP2, MIR6845, PUF60, BCL2L2, DBP, MARS1, RPL18, DAXX, HARS2, HDGF, MRPL24, PRCC, SPHK2, EEF2K, RSRC2, ZCCHC8, SCRIB, TRIM55, KNTC1, TBX6, PPP4C, MIR6798, NDST2,
ZSWIM8-AS1, ZSWIM8, ARL5C, LTBP3, ACTMAP, MIA, MIA-RAB4B, CLP1, WNT7A, ARHGAP9, RAB4B, PRR22, ZMYND10-AS1, RAB4B-EGLN2, RASSF1, NPR1, CPSF4, APOM, BAG6, CA11, MIR6802, SNRPA, NOP16, HIGD2A, FOSB,
ZBTB4, UBXN6, TMUB1, BABAM1, ZNF865, XBP1, RNU6-481P, TMEM132A, ZNF599, POLR2A, DHX33, H4C9, SP6, DPY30, MEMO1, EFNB3, SNORA44, SNORA61, SNORD99, TRNAU1AP, RNU6-269P, DNAH2, H2AC14, HCN3, OSBPL7,
ARHGEF15, ALDOA, FCGR3B, CIMAP1D, RPS6KA1, GPR19, URM1, H2BC14, CLK2, COX6B2, ENTPD1-AS1, GLI1, TP53, KRABD3, CHEK2, HSCB, RASSF1-AS1, GABARAP, CIMIP2A, MIR937, RNU6-118P, SNHG12, RN7SL586P, RBM25, ZFYVE1,
C5orf34, TMEM267, NAT14, CTSW, ZNF513, MAP4K2, RNU2-46P, UFD1, C22orf39, CDC45, LAMTOR1, NUMA1, SF1, MYADM, LRTOMT, HIRA, NFKB2, ANAPC15, RNU6-950P, RNU6-1088P, FAAP20, AGAP3, RNU2-17P, CA14, C1orf54,
FITM1, RN7SL762P, MEN1, ANP32E, CHCHD1, PRR19, ZFPL1, VPS29, GPN3, RAD9B, C6orf47-AS1, WRAP53, ZNF284, CDCA5, APH1A, MIR6721, FAM216A, SKI, F12, SERTAD1, EHMT2, SLC44A4, EHMT2-AS1, C2, KIAA2013,
PPP6R1, TOMM40, SACK1E, SNORD50B, SYNCRIP, SNHG5, LILRB3, ABI3, SAP30, PBXIP1, HMGB2, GATAD2B, C6orf47, GTPBP6, YPEL3, CBARP, GNGT2, RTKN, INO80B, INO80B-WBP1, ATP5F1D, CAPNS1, RAB13, PAFAH1B3, WBP1,
TRAPPC2B, SAMD1, C19orf67, ZNF547, CYTH2, ANKRD16, NEU1, FBH1, FOLR3, DNAJB8, PRKACA, RNVU1-1, ZSWIM5, LINC01144, HPDL, TOE1, MUTYH, RACK1, WDR54, SLC12A9-AS1, UFSP1, MIR6806, RN7SL390P, C2orf81, TSGA10IP,
FLYWCH2, MIR6747, CHKB, CHKB-CPT1B, CHKB-DT, MAPK8IP2, STPG3, FKBP2, RAB29, SMARCC2, EFEMP2, GDI2, METRNL, HSD17B14, ZNF394, RN7SL444P, CMPK1, SSC5D, ZKSCAN5, SLC2A10, MIR6803, DNAJC22, RPS8, ZNF304, SLC41A1,
SNORD55, SLC25A28, ENTPD7, VAMP4, RNU6-1004P, MIR942, SMYD5, NOS3, PRR7, AKAP8, SNORD46, GARIN5B, SPEM2, NKG7, TESK2, H2AC11, ZNF226, RNU1-84P, METTL13, RN7SL230P, STPG3-AS1, TUSC2, SMARCAL1, TSNAXIP1, THAP11,
NUTF2, RANBP10, ZNF222, CSNK2B, CATSPERZ, LINC00685, CGREF1, H2BC11, TMEM235, BIRC5, TMEM143, SYNGR4, ECPAS, MRI1, KIF22, GIPC3, MARCHF4, CDC34, ZNF483, SNORD38A, DCST2, DCST1, PCK2, ZBTB12, NELFB,
GRWD1, PRR7-AS1, UPK1A, MCOLN1, ZNF223, GPANK1, CENPT, CFL1, ZNF205, SART1, CDK5R1, PSME1, MIR130A, POU6F1, CCDC116, HMGXB4, TOM1, UPK1A-AS1, PSMD11, ZNF140, FIZ1, ZNF84, RNU6-1104P, FBXL9P, MIR328,
EXOC3L1, MATCAP1, E2F4, ELMO3, ZNF451, TMEM208, PLCD3, KIAA1586, MIR612, DNAJB8-AS1, GPAA1, ZNF77, ZNF57, DYNLT4, BEST4, PLK3, BTBD19, LYPLA2, RN7SL34P, MUS81, CUEDC2, RNU5E-6P, GANAB, BLVRB, DELE1,
EGFL8, ACBD4, SPINDOC, AGAP2-AS1, TSPAN31, RPS27, GMPPA, ASIC4, TMEM198, CHPF, DDX17, OS9, FOXO4, HYAL2, TEX14, SPTBN4, TXNIP, TRAPPC2, RAB9A, INHBE, PLOD3, WDR47, OFD1, FICD, ZNF526,
TMEM238, IL11, TMEM190, RPL28, PKLR, FDPS, RINL, DEDD2, RAD51C, CPT1B, SART3, ZNHIT1, LPIN3, METTL26, WFIKKN1, MCRIP2, CLDND2, ARMH1, MIR1470, KCNK7, GRK6, TMEM53, NDUFA3, OSCAR, ASGR1,
RAB40C, WIZ, CORT, YDJC, ELP5, ACSBG2, SLC22A12, MIR3165, ISCU, PLCXD1, ZNF234, ELOB, RTEL1-TNFRSF6B, TNFRSF6B, ZGPAT, SLC52A2, ARFRP1, RAB42, MIR6847, IRF4, NDUFS7, MIR8083, KCNJ14, SLC12A5-AS1, MMP9,
SLC12A5, CASKIN1, TRAF7, MLST8, MIDN, SIRT2, NFKBIB, OSBP, ATP13A1, GMIP, LPAR2, PBX4, ZNF101, HECTD1, MORC3, RBM48, TRIM11, RPLP2, CSKMT, CCP110, WDR45B, ZFP14, IER5, MPI, SLC7A6OS,
OGFOD1, DCUN1D4, SMIM30, MRPL4, SEMA4F, TMEM43, CLEC16A, SKP2, ENOX2, GPN2, REXO2, WASHC3, GALM, DDOST, ABRAXAS2, SNAPC5, IFT70A, NDUFA2, G6PD, ALKBH8, C2CD3, USP39, MINDY1, PUS3, ZMYM5,
RPPH1, CCDC167, MED8, ARV1, YWHAE, TIMM21, NDUFS8, ZNF605, IER2, C19orf44, LRATD2, CHFR, DCTPP1, CCDC191, CPOX, CDC40, MRPL46, EFL1, VRK3, IFT70B, SIL1, RIDA, PAFAH2, NAXD, RNU6-8,
SNHG9, RAB5C, JUP, MTX2, SNX5, ABCC5, VPS50, FBXO6, EDRF1, CREBL2, C12orf60, RNU6-1, VPS37D, NUP214, CSRNP2, C2CD5, HSPH1, NME1, XRN1, FGD5-AS1, ZMYM2, MON1B, SETMAR, RBM6, SLC35B4,
AXIN1, RPTOR, POLDIP3, CPAP, SNHG10, RNU6-9, KIF20A, MRPS11, GSPT1, INO80C, LIG1, ZUP1, IRF7, TNFAIP1, USP40, DERL3, LCA5, PPP2R5D, ZNF280C, SNIP1, SDF4, POLR3A, ZNF239, TKFC, AIP,
DNM1L, ZNF268, MTHFD1, PIGBOS1, GOLM2, ZSCAN32, MAP1LC3B, ELAC2, TTC33, TAF11, ZNF862, ZMYM6, SMPD1, NTHL1, RNU4ATAC, LMBRD2, PLAA, LRSAM1, NAGA, ARL6, ZCCHC4, GPKOW, LYSMD1, MRPS16, CEP290,
PRMT7, SLC39A7, PHF13, RBM4, RAB27A, SLC39A3, LDLR, SH2D6, NICN1, LAMTOR4, RNF113A, CWC15, SPRYD3, CMTM4, RSAD2, TRIM26, LINC00662, CETN3, INTS15, MIR3610, TMEM70, TMEM59, SLC25A44, ATF6, ZW10,
YIF1A, EFCAB11, BRMS1L, UBE2V1, RAF1, IPO11, CCDC146, NMNAT1, RPS13, SLC25A19, CBX1, TSEN54, ZNF283, WDR53, ZNF695, PHTF1, EMSY, PDE8A, HCFC1R1, TRIR, ZNF527, DYNC1I2, COX7C, CSNK1G3, TMEM60,
PPP6C, VEZT, POLR3B, CLDND1, ZNF354B, PSMD13, RAB30-DT, RPGRIP1L, ZNF426, L3MBTL2, AZI2, PPRC1, CCDC90B, ACAD8, SMPD3, ZNF567-DT, ZNF317, ATR, FBXO45, GATB, SNRNP48, FZD1, TLE4, HSD11B1L, MRPS25,
AGBL3, PRUNE1, RNA5SP304, STARD10, RABAC1, NCLN, TRAK2, DNAJC28, QDPR, SSBP1, PTK2B, CIAO2A, BRIP1, POLRMT, SACM1L, CUL5, N4BP2L2, NUMB, CFAP20, NME1-NME2, NXT1, SAP30L-AS1, RSBN1, CLPB, ZNF267,
GID4, FRMPD1, RO60, FASTKD1, EML6, TM9SF4, RNU6ATAC, ANP32B, TSLIG1, ABI1, DCP1B, GATM, COA3, STX10, ZNF776, PDXK, TCF19, H2AZ2-DT, TOMM40L, DENND4A, KATNB1, ZNF564, DUSP10, BUB1B, AFG2B,
CCDC57, CALM2, PNKD, LETM1, CDCA8, DENR, TMED8, COPS7B, AP2M1, TRAPPC13, HIBADH, ANKRD34A, FEN1, WBP11, RN7SL2, ZC2HC1C, SECISBP2L, PSME3IP1, CNTD1, PIGM, UBE2D1, ARGLU1, THRAP3, EDEM2, SNHG8,
RPS26, FAM185A, LZIC, UVRAG, KBTBD7, SYDE2, LIPE-AS1, ZCWPW2, EEFSEC, MSMO1, GSTM4, CNIH4, WDR81, MIR3655, TMEM68, SASS6, ANAPC5, DLGAP5, JOSD2, ZNF235, CCNG1, MPC1, KRAS
